Organism: Homo sapiens
Source: ChEA3 tissue library, liver
Content: genes co-expressed with the factor in samples of this tissue

Co-expressed genes (300):
ASRGL1, PLEKHH1, HYOU1, ZNF614, SLC1A3, AFP, FLRT3, HNRNPA1P27, UBE2Q2, S100A13, AK4, MRPS6, SPINK1, LGI4, COL4A5, COL4A6, MAGED4B, HSP90B1, CXCL17, LAMA1, HSPA5, ZNF415, RFPL3S, VN1R51P, CYP4F25P,
RP11-420K14.1, TBC1D3K, SLC9A7, GGT3P, SPINT1, MOSPD1, SYTL5, CASK, OFD1, CRELD1, MIER3, ZNF211, GAS2L1P2, NRDC, PKDCC, PDIA4, GGTLC5P, PDIA6, FYRD1, PGF, SLC25A36, OTX2, ANAPC4, GRIP2, PDIA3,
RPRM, ZNF558, OCLN, RFX6, HNRNPA1P64, RCBTB1, PRSS46P, LCN9, MANF, GPC3, FLRT2, MIA-RAB4B, MS4A18, DRAXINP1, DNAJB11, TMEM50B, PWWP3B, ZNF160, MAGED1, NAP1L4P1, HOOK3, RAB15, ZBTB40, AC226119.4, FAM219B,
ZNF432, ZNF223, ZG16, OR8Q1P, DUSP13B, IHH, PTPRM, CAPRIN2, TSPYL2, ZNF204P, HS6ST2, AC078899.3, REEP1, SMARCA1, CLDN18, GOLM1, ZNF165, ESRP1, EBF4, H2AP, FAM9A, STX3, ZNF613, KHDRBS2, NEU1,
CRELD2, IGSF3, FAM236A, CH17-248H7.2, PDCL3P4, ZNF550, P2RY6, OVOL1, ATP2A2, MIS12, CLEC18C, DOCK3, CAPN12, CAPN14, SYT6, ARID3B, BCORL1, SSXP10, OVOL2, TBC1D3B, OOSP2, ZMYM3, HSPA12A, AC013268.3, CTD-2331H12.5,
DEF8, MYO3A, TOP3B, CPHL1P, RCC2P6, ZNF137P, PARM1, TRPV6, KPNA3, OS9, RAB17, LL0XNC01-131B10.2, TRNP1, DAGLA, FAM220CP, CTD-2503O16.1, TPM3P9, ZSCAN12P1, KRAS, HCAR3, MLEC, JADE3, SLC7A6, ZNF154, MSTO1,
ZNF525, F11R, SMG1P7, SEMA6A, ZNF813, ANKRD6, FAM174B, TMED9, ZRANB3, CEACAM19, TFCP2L1, AFDN, RP11-417L14.1, BATF3, PRDX4, PDPK1, CCDC183, ASXL1, ZNF816, HERPUD1, SKP2, CYMP, TNFRSF10B, SMIM10L2A, CALR,
TMEM164, CNTN4, SLC25A29, SOS1, NUCB1, RBM5, HEPH, GRIP1, SALL4, CLCN6, CDH1, MERTK, BIN1, AP1G2, MOV10, CNOT11, KCND1, TYRO3, ZSCAN4, NEDD4L, SLC9A6, KLB, RGPD6, RHOBTB2, SIPA1L1,
GGTLC3, PRKCSH, EPCAM, ZNF177, MSTO2P, RP3-407E4.2, NT5C2, WDR77, NCAPD2P1, ZNF702P, RP11-560L11.1, SEC31A, PRPF39, ZNF826P, KDM5C, VSTM5, PGM3, EDA2R, PVR, ZNF765, SERPINA7, DDOST, ENTREP2, ALPK3, RPS6KA3,
CBX3P6, RCN1P2, TRIM17, BRICD5, IL37, RP5-1187M17.10, SCMH1, CNKSR1, MORF4L2, LHFPL2, NR6A1, VIPR2, MOB3B, PLXNA3, ZDHHC9, CTPS2, RP11-166B2.1, CDX2, ATP9A, PPFIA1, IWS1, APBB1, ZNF600, ALOX15B, EXD2,
CLSTN3, IGF2BP2, DNAJC3, DNASE1, HMGB3P31, DCUN1D2, ZNF189, TUBBP5, RP11-599B13.9, NUDT9, ABCA7, F2RL1, GJA1, TBL1X, YTHDC1, INCA1, PRDX1, DDIT3, CCDC93, B4GALT6, TCEAL9, SRSF12, STT3A, MFGE8, FAM153A,
MFSD6L, MEP1A, ERP44, STK39, GBF1, BRSK1, ZNF391, APLP2, MAP3K15, RPN2, ZNF607, TOP6BL, CDKL5, CLDN6, WSB1, UNC93A, CCDC120, TMED7-TICAM2, EDA, DAB1, EIF2AK3, C5, RP11-366M4.14, NCBP3, RNF215

Transcription factor: ZNF761 (zinc finger protein 761)
